Organism: Homo sapiens
Source: ChEA3 tissue library, brain
Content: genes co-expressed with the factor in samples of this tissue

Co-expressed genes (300):
CTD-3148I10.9 GUSBP8 SRMS ZNF296 DLX1 PHB1P10 KCTD9P6 RP11-81A1.3 AGGF1P10 BX842568.2 ACP4 DMRTC2 LDHBP2 COL9A3 KRTAP21-4P KLHDC8A GABRQ PHB1P1 RP11-134K13.2 RP13-258O15.1 FAM86C1P CEP170P1 SP8 SMOC1 TLE1
FABP7 PDGFRA GTF3AP1 DLX2 RP11-164C12.1 AKIP1 KIR2DP1 HESX1 HLA-U KLF18 CH507-254M2.4 CDKN1C RP11-294C11.9 WSCD1 PTPRZ1 AC008155.2 HNRNPA1P55 HAT1 TCF12 RP11-295H24.3 TMEM174 RP11-128B16.5 SLC25A51P3 HMGB3P24 HOPX
COL22A1 WBP1LP10 YWHAZP4 C6orf58 HIP1 TRIB2 NOTCH1 OR2T2 RPS20P24 NOAZFP ETV1 MIR9-1HG PHYH DBI DPH3P1 RP11-294C11.1 NTF3 CTD-2060C23.1 USP17L9P SLC35C1 KIR3DL1 BPIFA3 GPC1 DLL1 NIFKP2
PDZRN3 CLUHP8 EXTL3 SALL3 AMY1B BTF3L4P1 GAD1 AMY1A RP11-707O23.5 EDN2 KIR2DL3 MAP3K1 GPD1 ZEB1 BEST3 SIGLEC29P TNC OR2T3 RNF180 DDR1 MOXD1 EFCAB12 RP11-715J22.1 PCDHB14 RP11-384B12.3
MATN4 BSNDP4 MOSPD1 AF254982.2 LRIG1 CACNG5 COG4 PTN MYO5B CHIC2 RPSAP31 GAMTP2 RP11-198M15.1 BMP10 SCGN RPTN RMND1 CTD-2192J16.24 IPO7P1 RPL3P5 CIR1P2 CDCA7L RP11-454H13.1 HNRNPA1P39 RP3-422G23.3
AC009286.1 SNRPGP10 MT1A MTSS1 IDH1 IGLV5-48 CTC-512J14.5 CHST3 CTD-2522B17.8 OR11J2P HNRNPA1P57 RPS23P2 SEPTIN11 OR51S1 ADAMTS3 FMO10P BPIFA1 OR52I2 H2BC3 RP11-356M20.2 ROCK1P1 SNTG1 RP4-583P15.14 FTH1P19 ELOVL2
RP11-795A2.2 ITGA7 RP11-388M20.7 SLC35F1 RP11-813B8.1 DLX6 MAPKAPK5P1 PALD1 PHKBP1 SLC1A3 MAS1L OR13C7 RP11-603B24.6 SLC68A1 EYA4 RP11-158I3.1 VCAM1 CALM2P4 RP11-528M18.3 RHBDD3 CDK6 CNGA3 RAF1P1 OR5B1P RPL23AP18
HMGCS1 DEFB4A TRMT2B MRPS35 ADGRG1 LGALS3 INPPL1 ADAM9 SLC7A15P SRP68P1 FAM111A AC005262.4 HSPB1P1 RP11-294C11.8 IGKV1OR2-118 SOX9 MEGF10 C3orf70 GNB4 KIR3DP1 GCA RP11-438N5.2 MAS1LP1 HNRNPA1P11 UBQLN4P2
CCND2 DLL4 RPL14P1 NPM1P38 NPY TMEM123 MRRFP1 HCG4P5 ATAD2 OR51D1 CH507-254M2.5 EFNB2 KIR3DL3 RGS6 TUBBP10 ZNF436 ITGB8 BRIP1 PRAMEF25 RP11-177N22.2 CTB-50L17.10 AGRP CNN2P8 PLEKHH2 ATP5PDP2
ABCA1 SALL4P6 A2M RP11-218F4.2 LIPG RP11-259P15.1 MOXD2P RP11-1396O13.13 RP11-540B6.3 CTC-327F10.1 OR52K1 ATF4P4 OR52P2P H2AC6 CTB-60E11.12 IER5 TMX1 FAUP2 H4C1 RP1-59B16.1 TENT5D AC144838.2 CBLL1 STIM2 RP11-476C8.2
MRC2 CTD-3092A11.3 RP4-801G22.3 LA16C-306E5.2 ARHGAP31 ADAMTS16 PHC2 SLAIN2 HMGN2 TMEM201 EIF4A1P3 SOX4 RPL36AP10 SHD PIDD1 H2AZ1 OR52M2P IGLV4-3 OR4F8P RP11-368P15.2 PASD1 OR10Z1 AMOTL1 COLGALT2 RFX4
OR2T5 TEX22 OR11M1P MAP2K1P1 SEMA5A KDM3A RP4-620E11.4 OR10G9 TSKU UBE2SP1 PINX1 FIBIN OR51R1P ANGPTL1 SUFU DCLK2 AKNAD1 EGR4 NCAN CRB1 CTNNA1 FAM151B SORCS1 YWHAZP8 UBE2NL

Transcription factor: GSX2 (GS homeobox 2)
